microRNA set: regulation of protein binding
Species: Mus musculus
Database: miEAA, miRPathDB GO Biological process mature

microRNAs (3):
- mmu-miR-142a-5p
- mmu-miR-1948-3p
- mmu-miR-2861
